Organism: Homo sapiens
Source: Enrichr library lncHUB lncRNA Co-Expression
Set type: genes whose expression correlates most with the named gene across public RNA-seq samples
Resource: https://amp.pharm.mssm.edu/lnchub/

Genes (100):
- QPCT (glutaminyl-peptide cyclotransferase)
- LAMC3 (laminin subunit gamma 3)
- EBP (EBP cholestenol delta-isomerase)
- CIMIP2B (ciliary microtubule inner protein 2B)
- MAMSTR (MEF2 activating motif and SAP domain containing transcriptional regulator)
- HMGCR (3-hydroxy-3-methylglutaryl-CoA reductase)
- HSPD1 (heat shock protein family D (Hsp60) member 1)
- LSS (lanosterol synthase)
- SERPINA5 (serpin family A member 5)
- CCN3 (cellular communication network factor 3)
- GSTA3 (glutathione S-transferase alpha 3)
- MMAB (metabolism of cobalamin associated B)
- TAFA4 (TAFA chemokine like family member 4)
- NAALAD2 (N-acetylated alpha-linked acidic dipeptidase 2)
- CYP11B2 (cytochrome P450 family 11 subfamily B member 2)
- KCNK3 (potassium two pore domain channel subfamily K member 3)
- KLHDC8B (kelch domain containing 8B)
- BORCS7-ASMT (BORCS7-ASMT readthrough (NMD candidate))
- AKR1B1 (aldo-keto reductase family 1 member B)
- PEG3 (paternally expressed 3)
- CYP11A1 (cytochrome P450 family 11 subfamily A member 1)
- SOAT1 (sterol O-acyltransferase 1)
- ZNF836 (zinc finger protein 836)
- PTS (6-pyruvoyltetrahydropterin synthase)
- PAPSS2 (3'-phosphoadenosine 5'-phosphosulfate synthase 2)
- CYP17A1 (cytochrome P450 family 17 subfamily A member 1)
- CYP11B1 (cytochrome P450 family 11 subfamily B member 1)
- PEBP1 (phosphatidylethanolamine binding protein 1)
- HMGCS1 (3-hydroxy-3-methylglutaryl-CoA synthase 1)
- FDX1 (ferredoxin 1)
- SLC8B1 (solute carrier family 8 member B1)
- MVD (mevalonate diphosphate decarboxylase)
- DLK1 (delta like non-canonical Notch ligand 1)
- SULT2A1 (sulfotransferase family 2A member 1)
- PDE2A (phosphodiesterase 2A)
- HSPE1 (heat shock protein family E (Hsp10) member 1)
- STAR (steroidogenic acute regulatory protein)
- NDN (necdin, MAGE family member)
- AMHR2 (anti-Mullerian hormone receptor type 2)
- KCNA4 (potassium voltage-gated channel subfamily A member 4)
- MC2R (melanocortin 2 receptor)
- SEMA6B (semaphorin 6B)
- TUBB4A (tubulin beta 4A class IVa)
- CELA1 (chymotrypsin like elastase 1)
- KCNJ5 (potassium inwardly rectifying channel subfamily J member 5)
- MVK (mevalonate kinase)
- LRRD1 (leucine rich repeats and death domain containing 1)
- FDXR (ferredoxin reductase)
- AS3MT (arsenite methyltransferase)
- ERG28 (ergosterol biosynthesis 28 homolog)
- MGARP (mitochondria localized glutamic acid rich protein)
- LONP1 (lon peptidase 1, mitochondrial)
- CLRN1 (clarin 1)
- SCARB1 (scavenger receptor class B member 1)
- GSTA4 (glutathione S-transferase alpha 4)
- INHA (inhibin subunit alpha)
- MSMO1 (methylsterol monooxygenase 1)
- ALAS1 (5'-aminolevulinate synthase 1)
- SIGLEC11 (sialic acid binding Ig like lectin 11)
- TM7SF2 (transmembrane 7 superfamily member 2)
- ASB4 (ankyrin repeat and SOCS box containing 4)
- CAMK1 (calcium/calmodulin dependent protein kinase I)
- CIB4 (calcium and integrin binding family member 4)
- HSD3B2 (hydroxy-delta-5-steroid dehydrogenase, 3 beta- and steroid delta-isomerase 2)
- LRRC73 (leucine rich repeat containing 73)
- SGSH (N-sulfoglucosamine sulfohydrolase)
- FLYWCH2 (FLYWCH family member 2)
- ASH2L (ASH2 like, histone lysine methyltransferase complex subunit)
- RHBDD2 (rhomboid domain containing 2)
- GRPEL1 (GrpE like 1, mitochondrial)
- MINAR1 (membrane integral NOTCH2 associated receptor 1)
- RMDN2 (regulator of microtubule dynamics 2)
- FDPS (farnesyl diphosphate synthase)
- GRAMD1B (GRAM domain containing 1B)
- MOB4 (MOB family member 4, phocein)
- EDA (ectodysplasin A)
- ALKAL2 (ALK and LTK ligand 2)
- PORCN (porcupine O-acyltransferase)
- SMIM10L2B (small integral membrane protein 10 like 2B)
- PRKACA (protein kinase cAMP-activated catalytic subunit alpha)
- ACAT2 (acetyl-CoA acetyltransferase 2)
- MYBPC3 (myosin binding protein C3)
- C2CD2 (C2 calcium dependent domain containing 2)
- NR5A1 (nuclear receptor subfamily 5 group A member 1)
- IDI1 (isopentenyl-diphosphate delta isomerase 1)
- CYB5B (cytochrome b5 type B)
- CYP51A1 (cytochrome P450 family 51 subfamily A member 1)
- NR0B1 (nuclear receptor subfamily 0 group B member 1)
- MRAP (melanocortin 2 receptor accessory protein)
- SMIM10L2A (small integral membrane protein 10 like 2A)
- HSPE1-MOB4 (HSPE1-MOB4 readthrough)
- LDLR (low density lipoprotein receptor)
- DHCR24 (24-dehydrocholesterol reductase)
- REXO1 (RNA exonuclease 1 homolog)
- MAP3K15 (mitogen-activated protein kinase kinase kinase 15)
- STARD4 (StAR related lipid transfer domain containing 4)
- TMEM52 (transmembrane protein 52)
- PLBD2 (phospholipase B domain containing 2)
- CYP21A2 (cytochrome P450 family 21 subfamily A member 2)
- AGRP (agouti related neuropeptide)

Gene set: LINC00400
